inositol-1,3,4-trisphosphate 1-phosphatase activity
Bos taurus, Gene Ontology annotations

Catalysis of the reaction: D-myo-inositol 1,3,4-trisphosphate + H2O = myo-inositol 3,4-bisphosphate + phosphate.

Identifier: GO:0052829
Parent terms: is a inositol trisphosphate phosphatase activity
Aspect: molecular function
Evidence codes: IDA direct assay

Genes annotated directly (1):
- INPP1 (inositol polyphosphate-1-phosphatase): enables, IDA PMID:8107142
